Potter syndrome
Homo sapiens, Enrichr library Rare Diseases GeneRIF Gene Lists

Set type: genes associated with a disease
Resource: https://www.ncbi.nlm.nih.gov/gene/about-generif

Genes (14):
- CFTR (CF transmembrane conductance regulator)
- FGF20 (fibroblast growth factor 20)
- FOXC2 (forkhead box C2)
- FRAS1 (Fraser extracellular matrix complex subunit 1)
- FREM1 (FRAS1 related extracellular matrix 1)
- FREM2 (FRAS1 related extracellular matrix 2)
- GDNF (glial cell derived neurotrophic factor)
- GREB1 (growth regulating estrogen receptor binding 1)
- GREM1 (gremlin 1, DAN family BMP antagonist)
- GRIP1 (glutamate receptor interacting protein 1)
- ITGA8 (integrin subunit alpha 8)
- RET (ret proto-oncogene)
- SPP1 (secreted phosphoprotein 1)
- WT1 (WT1 transcription factor)
